embryonic carcinoma cell line
Homo sapiens, TISSUES (Jensen lab), knowledge channel; confidence from 1 to 5

Identifier: BTO:0001437
Parent terms: is a embryonic cell line
Aspect: BrendaTissueOBO

Genes annotated directly: confidence 4, UniProtKB-RC (10):
GRAMD4 COPE ERO1A TLN1 ARL8B BRD9 NR6A1 ZNF501 ACYP1 GCNT2
